Organism: Mus musculus
Source: singleCellBase
Tissue: Pancreas

Markers, PMID 30737258 (3):
Hes1, Nkx6-1, Sox9

Markers, PMID 31160421 (1):
- Notch2 (notch 2)

Cell type: Trunk cells, Pancreas
Papers: Defining multistep cell fate decision pathways during pancreatic development at single-cell resolution | Comprehensive single cell mRNA profiling reveals a detailed roadmap for pancreatic endocrinogenesis
